Organism: Homo sapiens
Source: DisGeNET, all sources
Class: Disease or Syndrome

Score below 0.1, mostly text-mined (21):
LEP, ADIPOQ, AGT, CAT, ACE, FOXO1, GPX1, IL17A, KCNJ11, KCNQ1, LEPR, ABCB1, POR, CCL2, CCL5, SOD1, SOD2, HNF1B, CYP4F2, IL33, IL17F

Disease: Post transplant diabetes mellitus
UMLS: C1504532
